Organism: Homo sapiens
Source: miEAA, miRWalk GO mature

microRNAs (4):
hsa-miR-26b-5p, hsa-miR-504-5p, hsa-miR-99a-5p, hsa-miR-335-5p

microRNA set: GO0045028 g protein coupled purinergic nucleotide receptor activity
